Organism: Mus musculus
Source: Enrichr library Allen Brain Atlas
Set type: genes expressed above or below the brain average in a brain structure
Resource: http://www.brain-map.org/

Up-regulated or higher (301):
Casp8ap2, Dlgap3, Sh2d4b, Spatc1, Ulbp1, Igfbp6, Gabrd, Rorb, Rbm7, Mllt3, Ccng2, Slc5a12, Golga4, Klhdc1, CLEC18B, Sel1l3, Vasn, Enpp3, Scn3a, Rln1, Pde7b, Atoh8, Haus7, Cdk8, Gnrhr,
Utp14a, Rasal3, Gsc2, Klk5, Chrnd, Kcnh3, Bsnd, Fam110d, Oxsm, Cxcl17, Ccnt1, Aknad1, Enc1, Tap2, Tg, Srpk2, G2e3, ZNF469, Dgke, Dph2, Smad3, Pcdhb4, Ptges2, Icam2, Zbtb45,
Tmem42, Cubn, Trim11, Rilpl2, Xpo5, Gadd45b, Gsdma, Tbl1xr1, Lrrc8b, Csgalnact1, Utp25, Rbbp4, Polr2h, Mylk3, Lrrc4, Orc6, Vopp1, Cybrd1, Tdg, REG1A, ZNF282, Ccr9, Exoc8, Txndc2, Pck2,
Pak5, Slc44a3, Mmp3, Pclo, Tgm4, Rdm1, Serpina7, Chac2, Sgsm3, Septin6, Inpp5d, Edn2, Man1a2, Lipc, Cd7, Rassf3, C8ORF46, Dach2, Tlcd3a, Ptprj, Zfp507, Snupn, Tyrp1, Ceacam19, Pcsk9,
Pla2g3, Krt36, Dcbld2, Grin2a, Tmem221, Il17ra, Trim28, Ncapg, Ltk, Gca, Nedd4l, Ext2, Fadd, Cyb5d1, Foxs1, E2f7, Lyzl4, Klhl4, Inhbe, Stard3, Ddn, Tec, Stat4, Bola1, Tgfbr1,
Rab6a, Tigd2, Vip, Tlr1, Hoxb3, Cfap57, Slc23a1, Smagp, Septin1, Aoc3, Bmp1, Tmem45a, Mnx1, Pou5f1, Tmem120b, Wdr48, Igfn1, Skap1, Slc9a3, Il1rapl2, Ctnnd2, Cdca3, Celf5, Syt16, Snrnp35,
Cyp24a1, Dact2, Mapk4, Prex1, Papolb, Tmem151a, Hmgcll1, Haao, Tmed6, F13a1, Tspan15, Dym, Epc2, Lrrc4c, Dhh, Morn3, Tnip3, Egln1, Dlgap1, Limch1, Prr16, Pth1r, Procr, Dppa5a, Rragd,
Prr9, Evx2, Pck1, Extl3, Zc3h18, Pdss2, Qtman, Acvr1c, Tecpr2, Clcnkb, Prnd, Rad9b, Gatad2b, Camp, Ccdc86, Acap1, Adat1, Lipi, Sack1g, Nudt6, Zfp239, Dtwd1, Dedd2, Klhl6, Pdk1,
Zfp37, Rab17, Avil, Zcchc3, Arl15, Tlnrd1, Casp8, Mrps17, Oip5, Vmo1, Dpy19l1, Gcc2, C1ORF95, Casc3, Rasgef1c, C2ORF69, Fancg, Epsti1, Fgf4, Kcnj4, Ube2g1, Cela2a, Prelid2, Nnmt, Aqp2,
Calhm6, Tinagl1, Cchcr1, Epyc, Eif4ebp1, Krt82, Bmx, Ttc9b, Egln3, Cebpe, Cldn17, Il23a, Tab2, Otud4, Echdc2, Prokr1, Fzd3, Klf10, C1qtnf7, Armcx3, Arf3, Slc75a1, Ggt6, Selenok, Or10p1,
Pak6, Foxk1, Stard8, Polr2g, Gpr20, Acsm3, Katnal1, Tmprss11e, Hoxb8, Ctu1, Hpgds, Jmjd4, Il18, Dhrs3, Plxnd1, Nfatc4, Gphb5, Mybpc3, Opn1sw, Cpa3, Arpp19, Myo1b, Slc9a9, Arfip1, Nt5c,
Fezf2, Xtbd1, Ambp, Mtbp, Plk5, Rbp2, Kcnv1, Dkc1, Extl1, Gipc1, Pla2g4b, Psmb3, Cel, Lsm6, Marchf1, Ppp1r3f, Pdia5, Dusp18, Cstf3, Taf2, Dlgap2, Pdzrn3, Xrcc4, Pstpip1, Thpo,
Iqcg

Down-regulated or lower (300):
Zeb1, Mdh2, Uckl1, Pisd, Mrps15, Scrib, Kidins220, Morf4l1, Rap1gap, Fkbp4, Rpl14, Pnma8b, Qdpr, Glul, Dnajc11, Tppp3, Spag1, Bcap31, Pik3c2b, Rpl8, Plekhb2, Cox6b1, Hdac11, Slc44a2, Cd248,
Dgat1, Atp2b3, Gprc5b, Slc6a15, Sqstm1, Atp6v0e2, Sqle, Slc35a5, Canx, Pde6d, Sec61g, Chordc1, Tnfrsf21, Tpst1, Pdgfrb, Atp1a2, Scarb2, Atp13a2, Mgrn1, Upf1, Rpsa, Fastk, Ccdc6, Rgs7, mt-Nd3,
S100a16, Oaz1, Ctsd, Aldh5a1, Nsf, Ran, Atp6v0b, Sucla2, Klf2, Prr18, Cfdp1, Tubb3, Pcyt2, Ndufb8, Nfasc, Prom1, Prkar1a, Dennd5a, Mbp, Heatr5b, Nsg1, Qki, Gpr137, Pja1, Tpt1,
Snrpn, Psmc2, Snurf, Lgmn, Crtc3, Rcn2, Clasp2, Rps27a, Aplp1, Rab31, Bcl2l1, Peg3, Rnf14, Tecr, Clptm1, Slc39a7, Cenpf, Adprh, Psmb11, Rps16, Bsg, Tle5, Tspan3, ZNF358, Atxn2l,
Acta2, Plod1, Wscd1, Mrps7, Plp1, Pelo, Naca, Serinc5, Nicn1, TAZ, Spock2, Igdcc4, Map3k4, Atp1a4, Myh14, Cntfr, Nipsnap1, Psmb7, Hsd17b11, Cryab, Tbkbp1, Klhl22, Chchd10, Umps, Ndufv2,
Rpl4, Unc5b, Daam2, Kazn, Sox10, Tmod2, Neu4, Sez6l2, Gpat4, E2f1, Ndrg1, Rrp15, Jam3, FAM127C, Opalin, Psma6, Pgam1, Adam23, Dok1, Atp11a, Mybbp1a, Olig1, Slc25a3, Rpl13a, Srp72,
Tcf25, Atp6v0c, Hs6st2, C6ORF136, Slco3a1, Hdlbp, Acsf3, Dop1a, Sos2, Plekhg3, KIAA0930, Mad1l1, Hdac8, Ctsb, Tbc1d9b, Nop56, Flna, C1ORF198, Rnf13, Ttyh2, Rab6b, Plxdc2, Ocln, Apoe, Mag,
Setd7, TUBA3E, Jun, Prrc2c, Paip2, Stk11, Dpp6, Tmbim1, Leng8, Ndrg2, Pacs2, Hnrnph1, Coro1c, Surf1, Ndufs8, Tspan2, Ndufa12, Phgdh, Sirt2, Huwe1, Bbs2, Elovl6, Actb, Abca2, Pigp,
Rpl6, Rbm14, Gjc3, Prepl, Prcc, Selenop, Chd6, Slc25a17, Cacna2d2, Dbndd2, Gdi2, Rhpn2, Tmem184b, Dock6, Tuba1b, Ptdss2, Rnf112, Ric8a, Mog, Atp5f1c, Chchd2, Rit2, Ilk, Inpp5b, Isyna1,
Tmem234, Cramp1, Ddx24, Eef2, Scyl1, Rpl7a, Atp13a5, Stmn3, Smyd2, Itm2b, Ube2l3, Tulp4, Mtss2, Rasa1, Rcan2, Krt26, Uqcrfs1, Rabac1, Lag3, Fasn, fh, Cst3, Mns1, Vps53, Dpysl3,
Etnk1, Tmem59, Dnajc18, Syp, Rbm4, Plekhh1, Dhrs1, Bcan, Mapre3, Rad21, Snap47, Gabarap, Ppia, Serpinb6a, Rhobtb3, Nr4a2, Cuedc2, Ca2, Rps2, Psmb1, Spag9, Nbas, Osbpl9, Csrp1, Actc1,
Cd81, Rpl17, Atp6v1c1, Mtmr4, Nherf2, Eef1a2, Polr2m, Grina, Nipsnap2, Mobp, Apc2, Csf1, Sgms1, Tatdn2, Tspyl4, Lamp1, Ccdc47, Tmem163, Cd99l2, Sema6d, Ndufa6, Clstn3, Rps24, Ppp2r1a, Cct4

Gene list: Primary motor area, Layer 1
